Puumala virus udmurtia/894cg/91: curated Gene Ontology annotations
Source: UniProt-GOA
Evidence codes: ISS sequence or structural similarity

host cell Golgi membrane (cellular component, GO:0044178)
- GP (Envelope glycoprotein): located in, ISS

host cell endoplasmic reticulum membrane (cellular component, GO:0044167)
- GP: located in, ISS

host cell surface (cellular component, GO:0044228)
- GP: located in, ISS

virion membrane (cellular component, GO:0055036)
- GP: located in, ISS
